Organism: Canis lupus familiaris
Source: Gene Ontology annotations
Aspect: biological process
Evidence codes: IEA electronic annotation

Genes annotated directly (1):
- AFG3L2 (AFG3 like matrix AAA peptidase subunit 2): involved in, IEA

GO term: cellular response to glutathione
Any process that results in a change in state or activity of a cell (in terms of movement, secretion, enzyme production, gene expression, etc.) as a result of a glutathione stimulus.
Identifier: GO:0072753
Parent terms: is a response to glutathione; is a cellular response to nitrogen compound; is a cellular response to oxygen-containing compound
